Abnormal Trabecula Carnea Morphology MP:0004067
Mus musculus, Enrichr library MGI Mammalian Phenotype Level 4 2024

Set type: genes associated with a phenotype
Resource: http://www.informatics.jax.org/

Genes (20):
- Abl1 (Abl proto-oncogene 1, non-receptor tyrosine kinase)
- Acvrl1 (activin A receptor, type II-like 1)
- Adam17 (a disintegrin and metallopeptidase domain 17)
- Csde1 (cold shock domain containing E1, RNA binding)
- Egln1 (egl-9 family hypoxia-inducible factor 1)
- Fgfr2 (fibroblast growth factor receptor 2)
- Fkbp1a (FK506 binding protein 1a)
- Gja1 (gap junction protein, alpha 1)
- Hspb7 (heat shock protein family B (small) member 7)
- Nkx2-5 (NK2 homeobox 5)
- Rb1cc1 (RB1-inducible coiled-coil 1)
- Scn5a (sodium channel, voltage-gated, type V, alpha)
- Smad7 (SMAD family member 7)
- Srsf5 (serine and arginine-rich splicing factor 5)
- Thap11 (THAP domain containing 11)
- Tmem100 (transmembrane protein 100)
- Trim37 (tripartite motif-containing 37)
- Wdfy3 (WD repeat and FYVE domain containing 3)
- Xirp1 (xin actin-binding repeat containing 1)
- Xirp2 (xin actin-binding repeat containing 2)
